Gene list: 3-(2,6-dichloro-3,5-dimethoxyphenyl)-1-(6-(4-(4-ethylpiperazin-1-yl)-phenylamino)pyrimidin-4-yl)-1-methylurea
Species: Homo sapiens
Database: Harmonizome dataset CTD Gene-Chemical Interactions
Description: A member of the class of ureas that is urea in which a hydrogen attached to one of the nitrogens is replaced by a 2,6-dichloro-3,5-dimethoxyphenyl group, while the hydrogens attached to the other nitrogen are replaced by a methyl group and a 6-{[4-(4-ethylpiperazin-1-yl)phenyl]amino}pyrimidin-4-yl group. It is a potent and selective fibroblast growth factor receptor inhibitor. (Chemical Entities of Biological Interest Ontology, CHEBI_63451)
Link: http://ctdbase.org/detail.go?type=chem&acc=C568950
Set type: chemical
Association: gene-chemical associations by manual literature curation
Measurement: association by literature curation

Genes (1):
- FGFR3 (fibroblast growth factor receptor 3)
